Organism: Rattus norvegicus
Source: Alliance of Genome Resources disease annotations
Evidence codes: IEA electronic annotation

Associated genes (1):
- Glb1 (galactosidase, beta 1): implicated via orthology, IEA based on GLB1 (Hsa)

Disease: GM1 gangliosidosis type 3
A GM1 gangliosidosis that is characterized by neurodegeneration and mild skeletal changes and with age at onset ranges from 3 to 30 years.
Identifier: DOID:0080489
Synonyms: adult GM1 gangliosidosis; adult-onset GM1 gangliosidosis; Gangliosidosis, Generalized GM1, Adult Type; Gangliosidosis, Generalized GM1, Chronic Type; Gangliosidosis, Generalized GM1, Type 3; Gangliosidosis, Generalized GM1, Type III
Parent terms: is a GM1 gangliosidosis
